Gene set: t cell activation
Species: Homo sapiens
Database: Harmonizome dataset GO Biological Process Annotations 2015
Description: The change in morphology and behavior of a mature or immature T cell resulting from exposure to a mitogen, cytokine, chemokine, cellular ligand, or an antigen for which it is specific. (Gene Ontology, GO_0042110)
Link: http://amigo.geneontology.org/amigo/term/GO:0042110
Set type: biological process

Genes (199):
ABL1, ABL2, ADA, ADAM17, ANXA1, APC, ATP7A, AZI2, B2M, BATF, BAX, BCL11A, BCL11B, BCL2, BCL3, BLK, BLM, BRAF, BTN3A1, CADM1, CASP8, CBLB, CCND3, CD151, CD1C,
CD2, CD276, CD28, CD3D, CD3E, CD3G, CD4, CD7, CD80, CD86, CD8A, CD8B, CDK6, CHD7, CLEC4F, CLEC7A, CRIP3, CRTAM, CTNNB1, CTPS1, CXADR, CXCL12, CXCR4, DDOST, DLG1,
DNAJA3, DOCK2, DOCK8, DPP4, EGR1, ELF4, EOMES, F2RL1, FADD, FKBP1A, FKBP1B, FOXP1, FOXP3, FUT7, FYN, FZD5, FZD7, FZD8, GATA3, GIMAP1, GLI3, HLA-E, HSH2D, HSPD1, ICAM1,
IFNA10, IFNA14, IFNA16, IFNA17, IFNA21, IFNA4, IFNA5, IFNA6, IFNA7, IFNA8, IFNAR1, IFNB1, IFNE, IFNG, IFNK, IFNW1, IKZF1, IL12B, IL15, IL18R1, IL2, IL23A, IL4, IL7R, INS,
IRF1, IRF4, ITGAD, ITGAL, ITGAM, ITGB2, ITK, JAG2, JAML, JMJD6, KIF13B, KIT, LAT, LCK, LCP1, LEF1, LIG4, LILRB1, MAFB, MALT1, MICA, MICB, MPZL2, NCK1, NCK2,
NCOR1, NCSTN, NEDD4, NHEJ1, NKAP, NKX2-3, NLRC3, P2RX7, PATZ1, PAX1, PIK3CD, PIK3CG, PKNOX1, PPP3CA, PPP3CB, PREX1, PRKDC, PRLR, PSEN1, PSEN2, PSMB10, PTGER4, PTPN2, PTPN22, PTPRC,
RAB27A, RAG1, RAG2, RC3H1, RC3H2, RELB, RHOH, RIPK2, RIPK3, RORA, RORC, RPL22, RPS6, RSAD2, RUNX2, SATB1, SEMA4A, SHH, SLA2, SLC11A1, SMAD3, SOX4, SP3, STAT5A, STAT5B,
STOML2, STX11, TBX21, TCF3, TCF7, TGFB1, TNFRSF4, TNFSF14, TNFSF18, TNFSF4, TNFSF8, TP53, TREML2, TXK, VAV1, WAS, WNT1, WNT4, XRCC4, ZAP70, ZBTB1, ZBTB32, ZFP36L1, ZFP36L2
